# regulation of intracellular protein transport

Organism: Macaca mulatta
Source: Gene Ontology annotations
Aspect: biological process
Evidence codes: IBA biological aspect of ancestor; IEA electronic annotation

Any process that modulates the frequency, rate or extent of the directed movement of proteins within cells.

Genes annotated directly (4):
- PTPN1 (protein tyrosine phosphatase non-receptor type 1): involved in, IEA
- NDEL1 (nudE neurodevelopment protein 1 like 1): involved in, IEA
- LCP1 (lymphocyte cytosolic protein 1): involved in, IEA
- SH3TC2 (SH3 domain and tetratricopeptide repeats 2): involved in, IBA

Further genes annotated to more specific terms (75):
ECT2, CEP131, RAPGEF3, GSK3B, CHP2, HDAC3, RBM22, JUP, CDH1, PLK3, NFKBIA, TRIM28, PCNT, HCLS1, DMAP1, ICE1, PDCD10, SFN, SIRT6, PTPN14, RIPOR1, MLLT6, ZPR1, HYAL2, PIK3R2,
CD36, MAVS, PARK7, RAB23, CEP290, AKT1, PRKCD, FLNA, OAZ1, BARD1, EP300, BAG3, SP100, PIK3R1, PRKD1, OAZ2, OAZ3, GRIPAP1, PRP4K, FAM76B, CAMK1, TPR, TARDBP, PTPN22, UBR5,
YWHAE, XPO4, EMD, FRAT1, GAS6, YWHAB, PCM1, IPO5, MDFIC, UHMK1, SIRT7, KIF20B, AKAP5, RANGAP1, FERMT1, TGFB1, ARHGAP44, ZFAND1, APOD, PRR5L, ZC3H12A, LEP, CHP1, B3GAT3, UFM1

Identifier: GO:0033157
Parent terms: is a regulation of intracellular transport; is a regulation of protein transport
Regulates: regulates intracellular protein transport
Child terms with annotated genes: regulation of protein import into nucleus (38); regulation of protein export from nucleus (22); positive regulation of intracellular protein transport (54); negative regulation of intracellular protein transport (15); regulation of endosome to plasma membrane protein transport (3)
